positive regulation of blood pressure (GO:0045777)
Rattus norvegicus, miEAA, GO Annotations mature

microRNAs (1):
- rno-miR-17-5p
